Gene list: cellular response to reactive oxygen species
Species: Homo sapiens
Database: Harmonizome dataset GO Biological Process Annotations 2015
Description: Any process that results in a change in state or activity of a cell (in terms of movement, secretion, enzyme production, gene expression, etc.) as a result of a reactive oxygen species stimulus. Reactive oxygen species include singlet oxygen, superoxide, and oxygen free radicals. (Gene Ontology, GO_0034614)
Link: http://amigo.geneontology.org/amigo/term/GO:0034614
Set type: biological process

Genes (70):
- PTPRK (protein tyrosine phosphatase receptor type K)
- ZNF580 (zinc finger protein 580)
- PRDX3 (peroxiredoxin 3)
- MMP3 (matrix metallopeptidase 3)
- SIRT1 (sirtuin 1)
- PDK2 (pyruvate dehydrogenase kinase 2)
- KLF2 (KLF transcription factor 2)
- PRDX5 (peroxiredoxin 5)
- PLEKHA1 (pleckstrin homology domain containing A1)
- ROMO1 (reactive oxygen species modulator 1)
- CDK2 (cyclin dependent kinase 2)
- ECT2 (epithelial cell transforming 2)
- STAT6 (signal transducer and activator of transcription 6)
- BNIP3 (BCL2 interacting protein 3)
- IL18BP (interleukin 18 binding protein)
- NET1 (neuroepithelial cell transforming 1)
- ZNF277 (zinc finger protein 277)
- MDM2 (MDM2 proto-oncogene)
- CRYGD (crystallin gamma D)
- SPHK1 (sphingosine kinase 1)
- FOXO1 (forkhead box O1)
- SETX (senataxin)
- KLF4 (KLF transcription factor 4)
- KDM6B (lysine demethylase 6B)
- ARG1 (arginase 1)
- AXL (AXL receptor tyrosine kinase)
- TNFAIP3 (TNF alpha induced protein 3)
- MPV17 (mitochondrial inner membrane protein MPV17)
- TRAF2 (TNF receptor associated factor 2)
- PKD2 (polycystin 2, transient receptor potential cation channel)
- FOS (Fos proto-oncogene, AP-1 transcription factor subunit)
- ADPRS (ADP-ribosylserine hydrolase)
- FXN (frataxin)
- PRKAA1 (protein kinase AMP-activated catalytic subunit alpha 1)
- HDAC6 (histone deacetylase 6)
- MAPK7 (mitogen-activated protein kinase 7)
- PARP1 (poly(ADP-ribose) polymerase 1)
- APEX1 (apurinic/apyrimidinic endodeoxyribonuclease 1)
- EZH2 (enhancer of zeste 2 polycomb repressive complex 2 subunit)
- TPM1 (tropomyosin 1)
- MT3 (metallothionein 3)
- MAPK8 (mitogen-activated protein kinase 8)
- MAP3K5 (mitogen-activated protein kinase kinase kinase 5)
- BTK (Bruton tyrosine kinase)
- FABP1 (fatty acid binding protein 1)
- CYP1B1 (cytochrome P450 family 1 subfamily B member 1)
- IL6 (interleukin 6)
- THBS1 (thrombospondin 1)
- PCGF2 (polycomb group ring finger 2)
- PARK7 (Parkinsonism associated deglycase)
- PPARGC1B (PPARG coactivator 1 beta)
- KCNC2 (potassium voltage-gated channel subfamily C member 2)
- SFTPC (surfactant protein C)
- PAX2 (paired box 2)
- PPIF (peptidylprolyl isomerase F)
- AGAP3 (ArfGAP with GTPase domain, ankyrin repeat and PH domain 3)
- OSER1 (oxidative stress responsive serine rich 1)
- RHOB (ras homolog family member B)
- PXN (paxillin)
- ANXA1 (annexin A1)
- DPEP1 (dipeptidase 1)
- ETS1 (ETS proto-oncogene 1, transcription factor)
- TRPC6 (transient receptor potential cation channel subfamily C member 6)
- AQP1 (aquaporin 1 (Colton blood group))
- NFE2L2 (NFE2 like bZIP transcription factor 2)
- AKR1C3 (aldo-keto reductase family 1 member C3)
- CDK1 (cyclin dependent kinase 1)
- RELA (RELA proto-oncogene, NF-kB subunit)
- FER (FER tyrosine kinase)
- LCN2 (lipocalin 2)
